Organism: Homo sapiens
Source: ENCODE eCLIP, as collected in the RBP Gene Set Collection v1.0
Content: genes whose RNA carries reproducible eCLIP peaks of the protein in the named cell line

Bound RNAs (268):
SNORD18B, NEAT1, EIF2S2, SNORD15B, SNORD53, RIF1, HSP90B1, SNHG16, CENPE, LINC02506, SNORD18A, LINC01029, H2BC4, GMPR, SNORA2C, GATA1, SNORD101, CCNA2, HSPA5, MKI67, TRRAP, SNHG5, ATG16L1, SLC25A3, TNPO2,
DDX39B, SNHG7, SNORD70, RABL6, SNORD118, SNORD26, NUP214, MIR142HG, RPL23A, HSPA8, CCAR1, SNORA31B, OGT, SNORD14A, SNORA28, CWF19L1, SNORA53, SNORD18C, LUC7L2, PHB2, SNORD11B, NCAPD2, RCC1, SNORA52, CBFA2T3,
SNORA68, HBE1, NAP1L1, ZFAS1, PAIP2, SNORD14C, SNORA72, HSPA9, SCARNA7, RPS8, SNORA6, SNORD10, SNORD65, SNORD28, KPNA4, WDR43, SNORD58B, LSM3, COG5, TMEM107, MIR17, SNORD91B, DNAJC21, JUND, SF3B2,
SNHG4, SNORD72, MIR3667HG, MIR1248, REPIN1, NAP1L1P1, SNHG30, SNORD20, SNHG3, SNORD94, SNHG8, SMARCC1, SRSF4, RPL17-C18orf32, RPL18A, SNORD42B, SNORD67, RPS11, HK1, SNORD23, KTN1, OR51B5, SNORA24, ENO1, RPL30,
AGBL5, ZNF775, SNORD97, SNORD104, SNORA69, SNORD12, SNORA56, SF3B3, SNORD98, DKC1, SNORD45B, EIF4A2, RPL7A, ATP6V1G2-DDX39B, SNORD96A, SNORD46, SNORD36A, TIMM23B, SNORD59A, TSR1, ZCCHC7, SNORA73A, RPS12, ICAM5, SNORD42A,
SCARNA10, EIF1AX, SNORD117, SNORD12B, TOP2A, SNORD92, VTRNA1-2, CPED1, SNORD45A, SNORD83A, SNORD38A, SNHG29, RPL35, SCARNA2, TAF1D, VTRNA2-1, LIMD1-AS1, FMC1, SCARNA9, KANSL2, BCR, SNHG26, SNORA46, ALDOA, SNORA74A,
AKAP9, CCDC144NL-AS1, HSP90AA1, EIF4G2, SNORA33, SNORD70B, SNORA31, TPX2, RNU2-2, RNU6-9, SNORD61, SNORD36C, TIMM23B-AGAP6, SNORA75, SNORD1A, RACK1, DANCR, SNORD91A, SNORD93, EEF2, AHNAK, SNORD35B, RBM12B, SPEN, GAS5,
PCGF3-AS1, SNORA12, SNHG25, SNORD35A, SNORD63, EEF1B2, RPL37, SNORD14D, CHD1, CEP295, EIF5, CANX, MAT2A, MATR3, RPL3, NOP56, POLG-DT, SNORD2, SMC4, RPSA, SENP3-EIF4A1, SNORA32, SNHG19, SCARNA6, METAP2,
TLE5, SRRM2, VTRNA1-1, NOP53, RPL17, RPS3, SNORD15A, PTCD3, NUCLEOLIN, ZC3H15, EIF4A1, SNORD6, RPLP2, MIR17HG, SNORD34, SNORD84, SNHG1, SNORD7, MIR663AHG, SNORD24, RPL13A, SNORD57, SNORD16, RABGGTB, SNORD4B,
CHST2, EIF4G1, SNORA41, SNORD14E, SNORA81, LINC02476, SNORD12C, SNORA13, SCARNA5, H1-2, RPS13, RBMX, HBG2, RPL39, MIR4449, SNORD30, RPS24, SNORD60, AFAP1-AS1, RPL4, SNORD111B, CNOT1, TCIRG1, SCARNA12, CENPF,
SNORD36B, XIST, WDR74, CKAP5, ARGLU1, EPB41L4A-AS1, ANKRD12, LDHB, ATP5F1B, SNORA17A, TPT1, SNORD14B, NOP58, GOLGA4, SERF2, SNORD13, ADAMTSL4, SNORD5

RNA-binding protein and cell line: NIPBL K562
